Regulator (lncRNA or gene): ZNF667-AS1 (ZNF667 antisense RNA 1)
Species: Homo sapiens
Database: LncTarD

Positively regulated targets (1):
- PEG3 (paternally expressed 3): Cervical cancer, ceRNA(miR-93-3p), cell cycle(+);cell invasion(+); PMID 31420931

Negatively regulated targets (4):
- MIR21 (microRNA 21): Ovarian cancer, transcriptional regulation, cell proliferation(-); PMID 31208095
- MIR223 (microRNA 223): Lung adenocarcinoma, cell invasion(-);cell migration(-); PMID 32160014
- MIR93 (microRNA 93): Myocardial infarction, sponge, apoptosis process(+); PMID 32450811
- TGFB1 (transforming growth factor beta 1): Colon cancer, cell migration(-);cell invasion(-); PMID 31966041
